Organism: Homo sapiens
Source: miEAA, NPInter precursor

microRNAs (1):
hsa-mir-421

microRNA set: RP11-1103G16.1
